STAT1-related autoimmune enteropathy and endocrinopathy-susceptibility to chronic infections syndrome
Homo sapiens, Orphanet rare diseases and associated genes

An extremely rare, autosomal dominant immunological disorder characterized by variable enteropathy, endocrine disorders (e.g. type 1 diabetes mellitus, hypothyroidism), immune dysregulation with pulmonary and blood-borne bacterial infections, and fungal infections (chronic mucocutaneous candidiasis) developing in infancy. Other manifestations include short stature, eczema, hepatosplenomegaly, delayed puberty, and osteoporosis/osteopenia.

Identifier: ORPHA:391487
Parent terms: is a Syndromic autoimmune enteropathy; is a Rare immune disease with inflammatory bowel disease; is a Inherited cancer-predisposing lymphoproliferative syndrome; is a Genetic polyendocrinopathy; is a Genetic susceptibility to infections due to particular pathogens; is a Immunodeficiency syndrome with autoimmunity; is a Polyendocrinopathy

Associated genes (1):
- STAT1 (signal transducer and activator of transcription 1): disease-causing germline mutation(s) (gain of function), PMID:23534974
